Organism: Caenorhabditis elegans
Source: Alliance of Genome Resources disease annotations
Evidence codes: IEA electronic annotation

Associated genes (9):
- grd-1 (Ground-like domain-containing protein): marker via orthology, IEA based on Shh (Rno)
- grd-11 (GRounDhog (hedgehog-like family)): marker via orthology, IEA based on Shh (Rno)
- grd-2 (Ground-like domain-containing protein): marker via orthology, IEA based on Shh (Rno)
- hmp-1 (Alpha-catenin-like protein hmp-1;Vinculin): implicated via orthology, IEA based on CTNNA3 (Hsa)
- hog-1 (HintN domain-containing protein): marker via orthology, IEA based on Shh (Rno)
- tra-1 (Sex-determining transformer protein 1): marker via orthology, IEA based on Gli2 (Rno)
- wrt-4 (Warthog protein 4 N-product): marker via orthology, IEA based on Shh (Rno)
- wrt-7 (Warthog protein 1): marker via orthology, IEA based on Shh (Rno)
- ztf-14 (C2H2-type domain-containing protein): marker via orthology, IEA based on Gli2 (Rno)

Disease: esophageal atresia/tracheoesophageal fistula
A gastrointestinal system disease that is characterized by abnormal development of the esophagus and trachea where the upper esophagus does not connect (atresia) to the lower esophagus and stomach and may also include tracheoesophageal fistula where the esophagus and the trachea are abnormally connected which allows fluids from the esophagus to get into the airways and interfere with breathing.
Identifier: DOID:0080171
Synonyms: Ea-Tef; esophageal atresia and/or tracheoesophageal fistula; esophageal atresia with or without tracheoesophageal fistula; tracheoesophageal fistula with or without esohageal atresia
Parent terms: is a esophageal atresia; is a Tracheoesophageal Fistula
